Anemia, Iron-Deficiency
Homo sapiens, Comparative Toxicogenomics Database

Identifier: MESH:D018798

Marker or mechanism genes (4):
- SLC11A2 (solute carrier family 11 member 2): PMID 17116712
- SOD1 (superoxide dismutase 1): PMID 17057260
- TFRC (transferrin receptor): PMID 16733738, 17162259, 17163184
- TMPRSS6 (transmembrane serine protease 6): PMID 18408718, 22169218
